Curated Gene Ontology annotations of one organism
Evidence codes: ISS sequence or structural similarity

NADH dehydrogenase (ubiquinone) activity (molecular function, GO:0008137)
- MT-ND2 (NADH-ubiquinone oxidoreductase chain 2): enables, ISS

mitochondrial electron transport, NADH to ubiquinone (biological process, GO:0006120)
- MT-ND2: involved in, ISS

mitochondrial respiratory chain complex I assembly (biological process, GO:0032981)
- MT-ND2: involved in, ISS

mitochondrial inner membrane (cellular component, GO:0005743)
- MT-ND2: located in, ISS

Organism: Balantiopteryx plicata
